# uric acid concentration, serum, quantitative trait locus 4

Organism: Homo sapiens
Source: GenCC gene-disease validity submissions

Genes (1):
- SLC17A3 (solute carrier family 17 member 3): limited (autosomal dominant, PanelApp Australia) PMID:20810651 PMID:34290818

Identifier: MONDO:0044277
